Organism: Escherichia coli K-12
Source: Gene Ontology annotations
Aspect: molecular function
Evidence codes: IBA biological aspect of ancestor; IDA direct assay; IEA electronic annotation; IMP mutant phenotype; IPI physical interaction; NAS non-traceable author statement

Genes annotated directly (21):
- hflX: enables, IDA PMID:19824612; IBA
- secA (protein translocation ATPase): enables, IPI with rplW PMID:21292166; IPI with rplW PMID:31409676
- rlmH (23S rRNA m(3)psi1915 methyltransferase): enables, NAS PMID:18755835
- arfB: enables, IDA PMID:21418110; IBA
- rplL (50S ribosomal subunit protein L12): enables, IDA (has input rplJ) PMID:10747797
- EF-P: enables, IDA PMID:18201202
- hpf: enables, IDA PMID:11168583
- yafQ (ribosome-dependent mRNA interferase toxin YafQ): enables, IDA PMID:26261214
- ychF (redox-responsive ATPase YchF): enables, IDA PMID:21527254; IEA
- lepA (30S ribosomal subunit biogenesis factor LepA): enables, IBA; IEA
- relE (mRNA interferase toxin RelE): enables, IDA PMID:11274135
- rpmA (50S ribosomal subunit protein L27): enables, IDA PMID:11673426; IEA
- der (50S ribosomal subunit stability factor): enables, IDA PMID:16930151; IDA PMID:16963571
- def (peptide deformylase): enables, IDA PMID:23770820
- infC (translation initiation factor IF-3): enables, IDA PMID:11684020; IEA
- tig (trigger factor): enables, IDA PMID:12226666; IMP PMID:12226666; IDA PMID:7588623; IDA PMID:8633085; 1 more
- infA (translation initiation factor IF-1): enables, IDA PMID:7739034; IEA
- ettA (energy-dependent translational throttle protein EttA): enables, IMP PMID:24389465; IBA; IEA
- prfA (peptide chain release factor RF1): enables, IDA PMID:20873815
- rplJ (50S ribosomal subunit protein L10): enables, IMP PMID:10747797
- rmf: enables, IDA PMID:2181444

Genes annotated directly: enables, IEA (8):
- bipA (50S ribosomal subunit assembly factor BipA)
- yjgA
- rimM
- elaB (tail-anchored inner membrane protein ElaB)
- uup (ATP-binding protein Uup)
- ygaM (tail-anchored inner membrane protein YgaM)
- yqjD (ribosome- and membrane-associated DUF883 domain-containing protein YqjD)
- obgE (GTPase ObgE)

Complexes and other annotated entities (1):
- Translation initiation factor complex: enables, IPI PMID:7739034

Further genes annotated to more specific terms (17):
- yoeB (ribosome-dependent mRNA interferase toxin YoeB)
- rbfA
- rsmA (16S rRNA (A(1518)/A(1519))-N(6)-dimethyltransferase)
- yafO (ribosome-dependent mRNA interferase toxin YafO)
- frr (ribosome-recycling factor)
- sra (ribosome-associated protein Sra)
- rbbA (ribosome-associated ATPase)
- rsfS (ribosomal silencing factor RsfS)
- IF-2
- raiA (ribosome-associated inhibitor A)
- arfA (alternative ribosome-rescue factor A)
- yciH (putative translation factor)
- rluD (23S rRNA pseudouridine(1911/1915/1917) synthase)
- yhaV (ribosome-dependent mRNA interferase toxin YhaV)
- ratA
- era (30S ribosomal subunit maturation GTPase Era)
- hslR (heat shock protein Hsp15)

GO term: ribosome binding
Binding to a ribosome.
Identifier: GO:0043022
Parent terms: is a ribonucleoprotein complex binding
Child terms with annotated genes: ribosomal large subunit binding (13); ribosomal small subunit binding (14)
